GO term: 6-pyruvoyltetrahydropterin synthase activity
Species: Xenopus laevis
Database: Gene Ontology annotations
Description: Catalysis of the reaction: 7,8-dihydroneopterin 3'-triphosphate = 6-pyruvoyl-5,6,7,8-tetrahydropterin + H+ + triphosphate.
Identifier: GO:0003874
Parent terms: is a carbon-oxygen lyase activity, acting on phosphates
Aspect: molecular function
Evidence codes: IEA electronic annotation

Genes annotated directly (2):
- pts.L (6-pyruvoyltetrahydropterin synthase L homeolog): enables, IEA
- pts.S (6-pyruvoyltetrahydropterin synthase S homeolog): enables, IEA
